Transcription factor: SOX4 (SRY-box transcription factor 4)
Species: Homo sapiens
Database: UniBind robust binding sites
Method: ChIP-seq peaks with a well-placed motif match, within 1000 bases of a transcription start site; from most of the collection's experiments

Genes with a site, most supported first (1800):
ANKRD65, LRRC47, PLEKHG5, KLHL21, CTNNBIP1, MAD2L2, DRAXIN, AGTRAP, RNU5E-1, AL021155.5, PDPN, SPEN-AS1, ZBTB17, BX284668.6, ENSG00000290122, ZBTB40, KDM1A, TEX46, ZNF436, ZNF436-AS1, RPL11, RPL26P8, AL445648.1, MIR4425, STMN1,
MIR3917, PAFAH2, CRYBG2, ARID1A, IFI6, PHACTR4, TAF12, ENSG00000229388, AL360012.1, RNU11, YTHDF2, ENSG00000289291, EPB41, AC092265.1, PUM1, ZCCHC17, TINAGL1, ENSG00000229167, TMEM39B, AL445248.1, LCK, MARCKSL1, SFPQ, ZNF684, KDM4A,
ENSG00000284989, RNU5F-1, RNU5D-1, UROD, HECTD3, PIK3R3, ENSG00000291138, AL591167.1, DHCR24, AC096536.2, AL603840.1, LOC101926907, ENSG00000237352, PATJ, SLC35D1, ZRANB2, ZRANB2-DT, FUBP1, CCN1, ZNHIT6, ODF2L, PKN2, PKN2-AS1, GBP3, EPHX4,
ENSG00000289483, MTF2, TMED5, CCDC18, FNBP1L, CNN3, AL683887.1, PTBP2, PALMD, RTCA, ENSG00000224616, CDC14A, EXTL2, SLC30A7, AC104506.1, SLC25A24, AL359258.2, ENSG00000280186, ATXN7L2, AHCYL1, NRAS, CSDE1, LINC02868, RNVU1-19, AC253572.2,
RNVU1-15, PDZK1, LIX1L-AS1, RBM8A, ENSG00000280778, ENSG00000289565, HJV, RNVU1-6, ENSG00000233396, AC239799.2, LOC124904634, RNVU1-3, RNVU1-27, ENSG00000206828, LINC00869, BOLA1, H2AC21, VPS45, ENSG00000285184, ANP32E, RNU2-17P, MLLT11, LYSMD1, ENSG00000163156, S100A8,
ENSG00000238279, ILF2, ADAR, FLAD1, EFNA4, EFNA4-EFNA3, EFNA1, FDPS, LAMTOR2, UBQLN4, LMNA, MEX3A, RHBG, BCAN-AS2, AL590666.4, ENSG00000290105, CFAP45, MIR4259, ENSG00000287040, VANGL2, F11R, ENSG00000228917, NDUFS2, AL592295.4, AL592295.5,
C1orf226, AL356441.1, GPR161, SFT2D2, FIRRM, METTL18, KIFAP3, GORAB, GORAB-AS1, KLHL20, CACYBP, LOC105371622, RNASEL, LINC01686, AL354953.1, TSEN15, RO60, UCHL5, CDC73, DENND1B, ENSG00000229989, KIF14, INAVA, TMEM9, NAV1,
ENSG00000228288, AC098934.4, ACTG1P25, ENSG00000291234, LEMD1, CD46, RNU5A-8P, NEK2-DT, CENPF, KCTD3, BPNT1, CAPN2, ITPKB, ZNF678, AL161640.2, AL161640.1, AL160408.2, ENSG00000228044, LINC01132, ENSG00000289377, ENSG00000258082, LINC01348, LGALS8, LGALS8-AS1, EXO1,
ENSG00000288723, COX20, BX323046.2, KIF26B, ZNF692, ZNF692-DT, ENSG00000289994, LOC105376381, SEPHS1, ENSG00000289585, PRPF18, MIR1915, MLLT10, SKIDA1, COMMD3, COMMD3-BMI1, KIAA1217, ACBD5, AL160291.1, ENSG00000237797, EPC1, EPC1-AS1, ENSG00000233825, ZNF248, ENSG00000236514,
ERCC6, HMGB1P50, FAM13C, RHOBTB1, LOC107984236, ENSG00000289834, ARID5B, HNRNPH3, PBLD, DNA2, CCAR1, PPP3CB, PPP3CB-AS1, USP54, BMS1P4-AGAP5, GLUD1P3, BMS1P4, ENSG00000290737, ENSG00000277981, POLR3A, GHITM, ADIRF, ATAD1, CFL1P1, LIPA,
IFIT5, CPEB3, MARCHF5, KIF11, MYOF, RRP12, PGAM1, PYROXD2, OGA, LDB1, PSD, ACTR1A, ITPRIP, SHOC2, ENSG00000233547, ABLIM1, RNU6-1090P, SPMIP5, HSPA12A-AS1, MIR3663, FANK1, TRIM34, TRIM5, TRIM22, AC107884.2,
LOC283299, DENND2B, SBF2, Y_RNA, AC124276.1, ENSG00000255400, MIR6124, ENSG00000254670, BTBD10, AC021269.3, AC009869.1, NAV2, BBOX1, BDNF, AC110058.1, C11orf91, CD59, CAPRIN1, LOC101929918, EHF, ALKBH3-AS1, AC087521.3, ATG13, HARBI1, NUP160,
UBE2L6, CTNND1, ZFP91, ENSG00000255073, FAM111A, FAM111A-DT, LOC100422399, PATL1, RN7SKP192, FADS2, FADS1, RTN3, MARK2, PRDX5, ENSG00000290057, MALAT1, AP000769.2, CFL1, CCDC85B, B4GAT1, B4GAT1-DT, RBM4, RBM4B, SYT12, KDM2A,
CLCF1, ENSG00000256514, AP003419.3, C11orf24, NUMA1, LRRC51, LRTOMT, ENSG00000256098, PGM2L1, AP001085.1, MIR548AL, THAP12, GVQW3, TENM4, RAB30, RAB30-DT, ANKRD42, ANKRD42-DT, CCDC90B, ENSG00000255234, PICALM, RNU6-560P, CTSC, FAT3, TAF1D,
BKGD, ENSG00000284057, AMOTL1, ENSG00000245552, SESN3, FAM76B, CEP57, TMEM123, WTAPP1, NPAT, C11orf65, DIXDC1, DLAT, MPZL2, ENSG00000280032, ENSG00000263873, TRIM29, MIR125B1, MIR100HG, AP001970.1, ZNF202, ENSG00000290080, ENSG00000229386, MSANTD2, MSANTD2-AS1,
ROBO3, CCDC15, CCDC15-DT, STT3A, ENSG00000149557, CHEK1, ENSG00000288907, ARHGAP32, ST14, SCNN1A, MIR141, MIR200C, U47924.1, C1RL, C1RL-AS1, PHC1, GABARAPL1, ETV6, EMP1, ATF7IP, AC087239.1, ENSG00000289928, RNA5SP354, LINC00941, SINHCAF,
FLJ13224, BICD1, BICD1-AS1, PPHLN1, ZCRB1, ARID2, ENSG00000289229, SLC38A1, SLC38A2, SLC38A2-AS1, DDX23, TUBA1A, SPATS2, RACGAP1, KRT7, KRT8, ATF7, ATF7-NPFF, HNRNPA1, NFE2, ENSG00000289854, ORMDL2, SARNP, DGKA, RAB5B,
RPS26, AC034102.3, RDH16, SHMT2, AC137834.2, COXFA4L2, LOC124902947, ENSG00000257953, SRGAP1, ENSG00000255866, ENSG00000256083, YEATS4, BEST3, ATXN7L3B, AC025257.1, CAPS2, GLIPR1, ENSG00000257497, PPP1R12A, PPP1R12A-AS1, SLC6A15, AC010201.3, AC010201.1, BTG1, ENSG00000245904,
AC138123.1, NUDT4, ENSG00000257252, MRPL42, TMCC3, VEZT, FGD6, NTN4, SNRPF, SNRPF-DT, TMPO, TMPO-AS1, GAS2L3, UQCC6, APPL2, CORO1C, KCTD10, UBE3B, IFT81, GPN3, FAM216A, RPL6, FBXO21, WSB2, RNU4-1,
LINC01089, CCDC92, ZNF664, ENSG00000274874, LOC105370047, ZNF140, CPAP, LNX2, ENSG00000186184, ENSG00000225039, UBE2L5, STARD13, AL627232.1, PROSER1, NHLRC3, DGKH, DNAJC15, AL162713.1, LACC1, AL512506.1, GTF2F2, ENSG00000176124, DLEU2, ENSG00000275559, ENSG00000276089,
MRPS31P5, ENSG00000290856, ENSG00000178734, SPRY2, MBNL2, RAP2A, AL442067.3, ERCC5, LINC00460, ING1, ENSG00000290808, ANG, RNASE4, ENSG00000259171, RNASE7, HNRNPC, SUPT16H, LOC107984643, TRAV26-1, ENSG00000259068, ENSG00000259003, ENSG00000259054, ACIN1, HOMEZ, PABPN1,
G2E3, RNU6-7, RNU6-8, FOXA1, TTC6, FKBP3, FANCM, NEMF, RN7SL3, SOS2, GNG2, RTRAF, AL365295.2, JKAMP, L3HYPDH, DHRS7, ZFYVE26, LOC107984709, ZFP36L1, EXD2, LOC100420966, ZFYVE1, ENSG00000275198, CALM1, DGLUCY,
AL049839.3, ENSG00000258793, WARS1, WDR25, TJP1, AC022613.2, ENSG00000215296, EMC4, ZNF770, MEIS2, FSIP1, LOC105370941, KNL1, SPINT1, SPINT1-AS1, SNAP23, TTBK2, UBR1, FRMD5, CTDSPL2, ENSG00000259595, B2M, PATL2, SHF, AC051619.8,
BLOC1S6, ENSG00000260170, AC090527.3, SHC4, GABPB1, ENSG00000244879, GABPB1-IT1, MIR7973-1, MIR7973-2, MAPK6, LEO1, TCF12, ENSG00000285253, TCF12-DT, CCNB2, MIR2116, ENSG00000273721, ICE2, RORA-AS1, C2CD4A, RPS27L, RAB8B, SNX1, CIAO2A, PIF1,
RAB11A, SMAD6, SMAD3, SMAD3-AS1, EWSAT1, TLE3, THAP10, LRRC49, LOC124903523, UBL7, UBL7-DT, AC105137.2, PSMA4, CHRNA5, MORF4L1, RNU6-380P, ABHD17C, STARD5, LOC105370921, MEX3B, AKAP13, MFGE8, NGRN, ENSG00000275674, HDDC3,
ENSG00000289200, CHD2, ENSG00000289464, AC012409.4, LINC02251, LUC7L, IL32, HMOX2, AC010333.3, NDE1, MARF1, MIR484, ENSG00000280265, GDE1, KNOP1, IQCK, METTL9, POLR3E, ENSG00000260905, SPNS1, ENSG00000261067, AC009093.6, ZNF48, PRR14, FBXL19,
FBXL19-AS1, ZNF668, KAT8, AC135050.5, ARMC5, AC026471.1, SIAH1, AC106742.1, IRX5, ENSG00000289307, OGFOD1, NUDT21, HERPUD1, CPNE2, ENSG00000260148, ADGRG1, ENSG00000260650, ATP6V0D1, ATP6V0D1-DT, GFOD2, AC020978.4, ZFP90, DDX19B, ENSG00000260537, ZFHX3-AS1,
LINC01572, RNU6-237P, CFDP1, AC009163.7, MAF, MPHOSPH6, ENSG00000261029, AC093519.2, ENSG00000289423, KLHDC4, ENSG00000260498, RNU6-430P, URAHP, MINK1, NUP88, RPAIN, DHX33, ENSG00000262099, TXNDC17, KIAA0753, LOC122526780, TMEM95, AC026954.3, EIF4A1, SNORA48,
ENSG00000264772, MPDU1, MPDU1-AS1, CYB5D1, NAA38, SNORD118, PFAS, USP43, AC118755.2, MIR548H3, TMEM97, SPAG5, ENSG00000227543, RAB34, AC010761.5, RNF135, AC138207.4, NF1, MIR4733HG, SLFN12, SLFN13, DUSP14, MLLT6, AC006449.2, PIP4K2B,
RPL23, RPL19, PSMD3, NR1D1, SMARCE1, AC073508.3, KRTAP2-3, RNA5SP442, NKIRAS2, DNAJC7, ATP6V0A1, BRCA1, NBR2, ENSG00000267340, ENSG00000267595, DHX8, MPP2, ATXN7L3, ATXN7L3-AS1, UBTF, AC003102.1, HEXIM2-AS2, ENSG00000233483, ENSG00000267278, ENSG00000291175,
SCRN2, NFE2L1-DT, MBTD1, UTP18, TOM1L1, MMD, SCPEP1, AC004584.3, CUEDC1, RNF43, PRR11, VMP1, PTRH2, SNORA50C, ENSG00000281311, TEX2, DDX5, CDR2L, SAP30BP-AS1, SNHG16, AC015802.4, SEPTIN9, CYTH1, CBX2, ENSG00000177337,
ENSG00000262001, AP002478.2, CHMP1B, AP005131.2, ENSG00000279962, RNMT, MIMS1, GATA6, GATA6-AS1, ENSG00000289624, RIOK3, RMC1, TTC39C, TTC39C-AS1, CABYR, OSBPL1A, AC007922.3, AC090206.1, DSC3, ENSG00000265888, DSC1, DSG3, RNF138, MAPRE2, ZNF397,
ZNF396, ELP2, SLC39A6, ENSG00000288917, AC055840.1, TPGS2, KIAA1328, ENSG00000267337, SETBP1, ATP5F1A, HAUS1, ARK2N, C18orf32, AC100778.2, AC100778.3, MIR1539, LIPG, MYO5B, MRO, SMAD4, ENSG00000289868, SNORA37, POLI, ENSG00000277324, TCF4,
LOC105372126, NEDD4L, RNU6-219P, AC090409.1, RNF152, BCL2, VPS4B, SERPINB7, AC015819.2, TSHZ1, LINC01893, ENSG00000266256, ZNF236-DT, PLPP2, BSG, ENSG00000267751, PTBP1, CNN2, UQCR11, ENSG00000267059, AC005256.1, GADD45B, RNU6-993P, ENSG00000288906, GNA15-DT,
STAP2, MPND, UHRF1, TRIP10, GPR108, SH2D3A, ZNF358, ZNF561, ZNF561-AS1, ZNF562, AC011511.3, WDR83OS, ENSG00000269590, TNPO2, ZSWIM4, UCA1, CLEC4OP, TPM4, GTPBP3, KCNN1, CEBPG, FXYD3, LINC01531, ZNF146, ZNF565,
ENSG00000267375, ITPKC, COQ8B, SNRPA, ACTMAP, RAB4B, ENSG00000171570, HNRNPUL1, ZNF230, ZNF284, NECTIN2, GIPR, ENSG00000279407, FBXO46, MIR3191, ODAD1, GRWD1, FTL, ENSG00000267685, TEAD2, DKKL1, NOSIP, PRMT1, IL4I1, ATF5,
NUP62, KLK5, KLK6, ZNF613, ZNF432, AC011468.5, ZNF460, ZNF460-AS1, ZNF749, AC144450.1, KIDINS220, ASAP2, ADAM17, ENSG00000271855, TRIB2, NBAS, VSNL1, ENSG00000235911, HS1BP3-IT1, LDAH, TP53I3, FAM228B, ENSG00000276087, KIF3C, SELENOI,
MPV17, NRBP1, LOC105374378, AC104695.4, PPP1CB, CLIP4, YIPF4, CYP1B1, CYP1B1-AS1, SRSF7, GEMIN6, SOS1, ENSG00000232202, TTC7A, MCFD2, EPCAM, ENSG00000234690, RTN4, BCL11A, FAM161A, ENSG00000289247, EHBP1, ENSG00000288932, ENSG00000260101, ENSG00000226756,
MEIS1, SMANTIS, SNRNP27, PCBP1, PCBP1-AS1, LINC01816, ANKRD53, RNU6-105P, TET3, AC073046.1, EVA1A, AC022210.2, TMEM150A, MRPS5, NCAPH, SLC67A2, TMEM182, FHL2, LIMS1, BUB1, LOC105373554, MIR4435-2HG, ZC3H6, TTL, IL1B,
PAX8-AS1, PAX8, MIR1302-3, ENSG00000287165, WASH2P, ACTR3, AC110769.2, LINC01191, ENSG00000226856, AC068282.2, IWS1, UBXN4, RND3, ARL5A, BAZ2B, BAZ2B-AS1, RBMS1, MIR4785, AC008063.2, FIGN, CERS6, SP5, LINC01124, DYNC1I2, AC074286.1,
NFE2L2, AC079305.1, IFT70B, FKBP7, ZC3H15, COL5A2, HECW2-AS1, SF3B1, HSPE1, HSPD1, HSPE1-MOB4, CFLAR, CASP8, TMEM237, AC007279.2, AC069148.1, ENSG00000289026, NBEAL1, PLEKHM3, IDH1, IDH1-AS1, PIKFYVE, KANSL1L, BARD1, SNHG31,
LINC01963, USP37, CNOT9, STK11IP, FARSB, SERPINE2, COPS7B, PDE6D, UGT1A6, SH3BP4, RAB17, RAB17-DT, BOK, LOC105373974, C20orf96, LINC01730, PANK2, ENSG00000229539, AL133396.2, SLX4IP, AL158042.1, BANF2, RBBP9, GZF1, BCL2L1,
RALY, RALY-AS1, AL031668.1, ENSG00000279253, LOC124904972, AAR2, MANBAL, TP53RK, ENSG00000271784, ZNFX1, ZFAS1, SNORD12C, ENSG00000274760, ENSG00000277830, AL161937.1, LINC01275, ADNP, ADNP-AS1, ZNF217, STX16, PHACTR3, LOC105372703, MIR647, CYYR1-AS1, ENSG00000156273,
MIS18A, MIS18A-AS1, PAXBP1, EPCIP-AS1, IFNAR2, TTC3, PIGP, PSMG1, AF129408.1, SLC37A1, LINC01679, LOC101928796, BCL2L13, UFD1, CDC45, IGLVI-42, SMARCB1, CRYBB2P1, MIAT, ENSG00000226912, Z99774.1, MIATNB, ENSG00000275942, ENSG00000276991, LOC105372988,
PES1, TCN2, SMTN, RTCB, FBXO7, Z82244.1, SUN2, DNAL4, APOBEC3B, LOC107985563, LOC124905119, CENPM, PACSIN2, TSPO, ENSG00000224856, RTL6, ENSG00000231711, SETMAR, SRGAP3, SRGAP3-AS4, TADA3, ARPC4, ARPC4-TTLL3, VGLL4, RAF1,
RPL32, ENSG00000228242, ENSG00000290044, XPC, LSM3, EAF1, METTL6, BTD, ANKRD28, KCNH8, UBE2E1, TOP2B, MIR4442, KLHL25P1, PLCD1, AC099541.1, TRAK1, SEC22C, NKTR, KIAA1143, KIF15, SACM1L, ENSG00000230530, LRRC2-AS1, IP6K2,
WDR6, GNAI2, NISCH, NEK4, SPATA12, ARF4, ENSG00000272146, AC093418.1, ADAMTS9-AS2, TMF1, ARL6IP5, FOXP1, ENSG00000270562, PPP4R2, ROBO1, PROS1, ENSG00000184220, CBLB, ENSG00000288848, ZBED2, ENSG00000240766, ABHD10, CCDC80, NEPRO-AS1, GSK3B-DT,
WDR5B, WDR5B-DT, PARP9, DTX3L, HSPBAP1, KALRN, UMPS, ENSG00000288713, SNX4, LOC105374088, CNBP, H1-10, ENSG00000206417, TMCC1, ATP2C1, C3orf36, NCK1, NCK1-DT, MRAS, ZBTB38, TFDP2, ATR, PLOD2, PLSCR4, ENSG00000279320,
TM4SF1, TM4SF1-AS1, SERP1, EIF2A, SIAH2, ENSG00000289005, MBNL1, MBNL1-AS1, AC117394.2, ENSG00000289885, DHX36, TIPARP, LINC00886, LINC02029, LINC00880, PTX3, TRIM59, TRIM59-IFT80, LINC01322, GOLIM4, AC069243.1, LRRC34, LRRIQ4, SKIL, ZNF639,
GNB4, NDUFB5, MRPL47, ENSG00000288698, KLHL24, FETUB, ENSG00000233565, ST6GAL1, MB21D2, OPA1, EEF1A1P23, LSG1, RNF168, DRC9, RPL35A, RNF4, ENSG00000249673, STX18, STX18-AS1, EVC, SLC2A9-AS1, MED28, MED28-DT, LCORL, ZCCHC4,
RBPJ, TBC1D19, LINC02265, TMEM33, ENSG00000249771, SLC30A9, GUF1, GNPDA2, ATP10D, ENSG00000286294, OCIAD2, SGCB, LNX1, PDGFRA, CEP135, EXOC1-AS1, SRP72, ENSG00000289393, ARL9, RUFY3, AC009570.1, MTHFD2L, AC093677.2, G3BP2, USO1,
SHROOM3, BMP2K, ENSG00000272677, SCD5, SEC31A, PLAC8, COQ2, C4orf36, AFF1, HSD17B11, TIGD2, PDLIM5, TSPAN5, MTTP, TRMT10A, H2AZ1, ENSG00000245322, UBE2D3, CISD2, TET2, PPA2, DKK2, RPL34, RPL34-DT, SEC24B,
SEC24B-AS1, CASP6, ENSG00000251312, MAD2L1, ENSG00000250938, AC097462.3, INTU, PGRMC2, SLC7A11, ENSG00000288785, ENSG00000145391, AC112236.2, TBC1D9, ENSG00000273472, SMARCA5, ENSG00000245112, SMAD1, ZNF827, AC097372.1, TMEM154, AC093599.1, CTSO, PDGFC, ENSG00000287226, C4orf46,
PALLD, HPGD, ENSG00000251584, LINC01098, AC074194.1, CENPU, ACSL1, AC084871.1, NDUFS6, MRPL36, CCT5, ATPSCKMT, MARCHF6, MARCHF6-DT, RETREG1, MYO10, ENSG00000249774, TARS1, ENSG00000249572, AMACR, ENSG00000289791, PRLR, IL7R, SLC1A3, DAB2,
ENSG00000289699, OXCT1, HMGCS1, PAIP1, PARP8, ENSG00000289056, SLC38A9, SMIM15, ENSG00000251279, LOC105378998, ADAMTS6, TRIM23, TRAPPC13, SHLD3, NLN, SGTB, ENC1, HMGCR, AC008897.2, ENSG00000277188, AC123595.1, RIOK2, AC008883.3, GIN1, PPIP5K2,
PJA2, WDR36, AC008572.1, NREP, FEM1C, SEMA6A-AS2, SRFBP1, CEP120, GRAMD2B, MIR3936, ENSG00000288758, SLC25A48, BRD8, KIF20A, KDM3B, MATR3, PAIP2, PSD2-AS1, SRA1, VTRNA1-1, ENSG00000292256, VTRNA1-3, FGF1, ARHGAP26, PRELID2,
SH3RF2, GRXCR2, ENSG00000253865, CSNK1A1, ENSG00000241907, ENSG00000254333, NDST1, SYNPO, ZNF300, MIR378H, LINC01932, LINC01847, HMMR, NUDCD2, MAT2B, AC091820.2, NPM1, MIR3912, ATP6V0E1, RNA5SP200, BOD1, CPEB4, RNF44, PRR7, ENSG00000246334,
RNF130, MGAT1, AC008443.4, LINC01011, RPS25P7, AL138831.2, ENSG00000288904, ENSG00000183674, ENSG00000229401, GCNT2, PAK1IP1, C6orf52, TMEM14C, NEDD9, AL157373.2, GFOD1, JARID2, JARID2-AS1, ENSG00000289863, NUP153, KIF13A, LOC105374971, KIAA0319, C6orf62, ENSG00000288851,
TRIM38, H1-1, ENSG00000234816, H3C3, H4C3, H2BC6, H2AC8, H3C6, H3C7, BTN2A1, HMGN4, LINC00240, ENSG00000287966, ENSG00000290009, ZNF204P, ZNF184, AL021918.5, H2BC15, H2AC15, H3C11, ZKSCAN8, ZSCAN9, ZSCAN31, ENSG00000289467, ENSG00000290051,
ZSCAN12, SCAND3, ENSG00000225173, LINC01623, ENSG00000204709, ENSG00000270896, PPP1R18, TUBB, DDX39B, DDX39B-AS1, SNORD84, PRRC2A, ENSG00000289375, APOM, BAG6, AGPAT1, CUTA, TAF11, ANKS1A, ETV7, ENSG00000224666, SRSF3, CCDC167, MDGA1, USP49,
BYSL, MED20, ENSG00000288721, GUCA1B, TRERF1, CNPY3, ENSG00000287825, ABCC10, ENSG00000231881, HSP90AB1, SLC35B2, CDC5L, TNFRSF21, C6orf141, LRRC1-DT, DST, SCAT8, KHDC1, KHDC1-AS1, ENSG00000243501, EEF1A1, COX7A2, ENSG00000279659, TTK, TPBG,
ENSG00000286875, ME1, SYNCRIP, ENSG00000271793, ZNF292, LOC124901355, PRDM1, MIR587, SEC63, ENSG00000272476, CEP57L1, CCN6, TUBE1, FAM229B, MARCKS, HDAC2, ENSG00000228624, FRK, ASF1A, GJA1, LAMA2, L3MBTL3, CCN2, LINC01013, ENSG00000213118,
ABRACL, CITED2, VTA1, NMBR, ENSG00000289851, STXBP5-AS1, SASH1, ENSG00000236591, KATNA1, PLEKHG1, SYNJ2, EZR, EZR-AS1, WTAP, TCP1, IGF2R, RPS6KA2, AC093627.1, MAD1L1, AC092428.1, ENSG00000188365, AC093620.1, ENSG00000244167, RPA3, UMAD1,
ENSG00000283549, PHF14, ETV1, HDAC9, ITGB8, ENSG00000290069, KLHL7, IGF2BP3, PALS2, ENSG00000234999, OSBPL3, HOXA2, CREB5, FKBP9, BBS9, RP9, ANLN, MATCAP2, COA1, TNS3, EGFR, SBDS, SBDSP1, GTF2IRD1, GTF2I,
RNU6-863P, YWHAG, ENSG00000105793, ENSG00000280440, AKAP9, ZNF3, TAF6, CNPY4, EPHB4, PRKRIP1, ENSG00000228393, AC005050.3, HBP1, COG5, BCAP29, AC004839.2, LOC124901861, DNAJB9, THAP5, MET, AC011005.4, CEP41, CALD1, ENSG00000289600, ZC3HAV1L,
LUC7L2, FMC1, FMC1-LUC7L2, HIPK2, EPHB6, TMEM139, ENSG00000231840, RNY3, ZNF767P, ABCF2, ABCF2-H2BK1, PRKAG2, XRCC2, MCPH1, MCPH1-DT, ENSG00000248538, MTUS1, LOC124900256, SH2D4A, CCAR2, TNFRSF10B, TNFRSF10B-AS1, AC084262.1, ENSG00000285601, TTI2,
SNORD13, RNF122, SFRP1, ENSG00000271938, ENSG00000289603, POLB, SNAI2, ENSG00000288761, MRPL15, TGS1, TMEM68, UBXN2B, TOX-DT, TOX, CHD7, ZFHX4, ZBTB10, AC009812.1, CHMP4C, VIRMA, VIRMA-DT, POP1, OSR2, POLR2K, RNF19A,
YWHAZ, ENSG00000253633, CTHRC1, OXR1, ENSG00000253582, NUDCD1, ENY2, TRPS1, AC068228.3, RNF139, RNF139-DT, ENSG00000253438, ENSG00000253543, PCAT2, ENSG00000254275, DNAAF11, ST3GAL1, ENSG00000261220, ENSG00000289050, LOC124900268, PTK2, DENND3, DENND3-AS1, MINCR, EXOSC4,
AC109322.1, MIR6847, ENSG00000290230, C8orf33, KANK1-AS1, MPDZ, AL162386.2, NFIB, CCDC171, SAXO1, RRAGA, AL591222.1, FOCAD, KLHL9, MTAP, ENSG00000264545, ENSG00000277653, ELAVL2, AL161628.1, RIGI, DNAJA1, APTX, UBAP1, CCDC107, RMRP,
TJP2, ENSG00000289159, TMC1, ENSG00000270954, RPS20P25, TLE1-DT, ENSG00000290644, PTCH1, AL161729.1, TSTD2, NCBP1, CORO2A, NR4A3, TEX10, MSANTD3, ABCA1, AL359182.1, LOC100288416, CTNNAL1, PALM2AKAP2-AS1, PALM2AKAP2, SVEP1, ZFP37, RGS3, DELEC1,
TNC, CDK5RAP2, CNTRL, DAB2IP, PDCL, RC3H2, RABGAP1, ENSG00000286718, NEK6, PSMB7, PBX3, FPGS, PRRC2B, GTF3C4, RXRA, SNAPC4, SNORA17B, EHMT1, ARRDC1-AS1, TMSB4X, OFD1, TRAPPC2, SYAP1, SH3KBP1, AL807740.1,
PCYT1B, DDX3X, ENSG00000270069, ENSG00000236751, ZNF41, ENSG00000196741, FTSJ1, GNL3L, UBQLN2, ZC4H2, RNA5SP507, NONO, XIST, ENSG00000278039, PGK1, ATP7A, ENSG00000248503, KLHL4, ARMCX5, ARMCX5-GPRASP2, RBM41, RTL8B, RBMX, RPL10, AC245140.2
